L-glutamine transmembrane transporter activity
Saccharomyces cerevisiae S288C, Gene Ontology annotations

Enables the transfer of L-glutamine from one side of a membrane to the other. L-glutamine is 2-amino-4-carbamoylbutanoic acid.

Identifier: GO:0015186
Parent terms: is a neutral L-amino acid transmembrane transporter activity; is a L-amino acid transmembrane transporter activity
Aspect: molecular function
Evidence codes: IBA biological aspect of ancestor; IGI genetic interaction; IMP mutant phenotype

Genes annotated directly (3):
- AVT4 (Avt4p): enables, IGI with AVT3 PMID:11274162; IMP PMID:11274162
- AVT1 (Avt1p): enables, IMP PMID:11274162; IBA
- AVT3 (Avt3p): enables, IGI with AVT4 PMID:11274162; IMP PMID:11274162
